# Agranular insular area, dorsal part

Organism: Mus musculus (genes given as human orthologs)
Source: Harmonizome dataset Allen Brain Atlas Adult Mouse Brain Tissue Gene Expression Profiles
Set type: tissue
Association: gene-tissue associations by differential expression of gene across tissues
Measurement: gene expression by in situ hybridization

High expression (349):
SPPL2C, KLK5, CDH10, CCDC116, BNIP3, SEL1L, THY1, ADAM10, GOLGA4, SPACA1, GPATCH1, FBXO42, PSMD8, POLR2K, HACE1, TNNC1, CHD5, RAB12, FGFR1OP2, RAD52, PCLO, CASK, PACS1, CYCS, ACTR2,
CDYL2, BRAP, CACNB1, SRR, CYB5A, PRKCB, FYRD1, TFEC, GBP5, FAT3, SEC63, ZBTB18, PDSS2, VPS8, B4GALT6, EHBP1, LOC102723545, PADI1, BCAS2, ACTN4, SIRPA, JAZF1, CNOT7, DKK2, FLOT1,
KCTD11, BMP8A, ADCY2, PRR14, EVC2, MICU1, SLC39A10, SOX18, SCYL3, PRSS12, NT5C, RAB5A, OR6F1, FBXO22, KIF11, MYL4, PIP4K2A, OXSM, TMEM120B, ASXL3, DOCK3, CHST1, SLC35G6, C1orf185, APOM,
RDH12, LRRIQ1, TRPV2, CIAO2A, IL11RA, ACVR1B, PCNX2, DIABLO, GFRA2, IL17A, RMND5B, ROCK1, SORL1, VSTM2B, PPFIA3, SCUBE1, PNLIPRP2, SNX18, EIPR1, DISC1, KCNV1, FAM171A2, KLF10, PPP1R3C, SIDT1,
GPR162, MTPN, WSB2, RAB1A, MAT2B, DPY19L1, AP4S1, CELSR2, BMP1, PEX5, KIAA0319, C2orf69, NNMT, DKKL1, LARS1, LRRC30, PCSK2, PPP3R1, NOL4, PPP1R35, PPM1K, TRIM6, KAT2A, NAA16, MAN1C1,
MON1B, CCDC73, PGBD1, OR7C1, PDIA5, IPO7, PPP2R2C, SMYD3, TRIB2, NQO1, HILPDA, EIF3C, PFKL, MCEE, FUT1, MMP16, AGA, LIN7B, UTP25, CLEC10A, SUSD5, ZNF382, CELA2A, ADGRL1, ZNF697,
PDIA3, SV2B, HTR2A, SNAP25, PRKCI, LY6G5C, PIK3R1, C10orf62, ANKRA2, FHL2, DOLPP1, OR1S1, JMJD4, ZNF148, MBNL2, TYROBP, SH3GL3, IRF5, OLFM1, GOLGA2, OR10P1, TPPP, SORBS2, CTNND2, CCL1,
POMK, GASK1A, B4GALT2, DPPA5, STX1A, TCF23, CDK8, CTDP1, LRRC57, UCP1, CXXC5, CCKBR, GNAI1, BLM, ANKRD34A, LRRN4, KISS1, RAG1, IL34, ADAMTS9, GRIA3, TMEM14A, ADAD1, AHRR, IL12A,
TSPEAR, HAAO, WWC1, CTDNEP1, NAPB, HCFC2, SGTB, CIB1, ECHDC2, PSMB10, PPP1R37, MMADHC, DBX2, OR10S1, MED9, GNB1, NVL, VOPP1, AP3S1, POLR2E, LAMB3, IL5RA, ACP3, FNTB, TMEM81,
CYBA, MRAS, OR4M1, UBE2E1, GIPC1, SYNGR4, CTNNA2, SCHIP1, FBXL2, NGEF, MRPL27, EXTL1, HSPA1L, FCER2, EIF4G1, CEP20, YWHAB, C9orf40, RAB6A, KIFAP3, GLT8D2, CYTIP, ROBO2, EPHB6, LINS1,
WNT11, OTUD6A, DCAF17, HTR5A, SH3BGRL3, FBXO45, SELENOW, GJB4, LLPH, TEX10, NDST1, ENO1, SLC4A11, ADD1, PPP1R21, MYRIP, ACO1, NCF2, BRK1, TECPR2, TSPAN5, DACT2, ACKR2, CCR9, COL20A1,
PSRC1, ZNHIT2, SLC25A44, METTL3, ODAPH, EGR4, ABI2, SHISA4, PIANP, ST6GAL2, G2E3, PON3, RBM26, PRSS16, PKDREJ, FBXO48, ATP6V1D, RNF167, DKC1, SLC30A3, CHRND, KIFBP, ACAP3, MNX1, DDA1,
ACTL7B, TXNDC2, ECD, AP5M1, STIM2, KRT77, HACD2, PROKR1, SAMD4B, FAM110D, ZNF778, CAP1, ISLR2, MYO18A, PPP4R2, KLF12, ARL8B, NPHP4, ZNF830, CWC25, MED26, TRIM50, SBNO1, LKAAEAR1, HSP90AB1,
R3HDM2, POLR3D, ZBTB33, PKN1, CWC27, THRB, PHACTR1, RLN1, FGL1, CDC6, HOXD13, KRT36, TMEM95, RHAG, CNOT1, MARCHF6, SNX13, LIMCH1, YPEL3, EMC2, CCDC71L, LDLRAD4, CDK9, TPR

Low expression (584):
ATAD5, MROH7, KRT81, MAPK15, ZNF726, ZNF502, MUSTN1, LRRC3C, SPINK8, TEX11, C16orf54, ITGA2, BPIFC, IGSF10, VGLL1, ADGRF4, DMP1, NR1H3, BCAN, TESPA1, METTL21C, ELL3, TMPRSS12, PLEKHG2, MEX3C,
SERPIND1, VWCE, GABRA2, TSPAN6, SLC38A4, PDE6C, TXNRD1, ATP11C, ISCA2, NOXRED1, LGI4, VSIG10, LVRN, PIGH, IMMP2L, DNAJB13, AMY2B, SGCG, IGF2, LMX1B, PTGDS, ATP13A4, SRCAP, APEH, CHRM5,
PKD2L1, TAS2R16, PARD6G, DAAM2, GPHA2, MKI67, SMCO2, GLUL, SNTB1, KLF2, WBP2NL, TYW5, UPK3B, PRR18, HACD4, CERS2, SPAG8, LGALS2, SBK3, FGF9, OCM, STPG4, TAOK2, OR56A4, PHF20,
EIF1B, SLC2A1, RANBP6, UNC5B, FLNA, ADAP2, DLEC1, PACSIN2, DNAH11, NDUFS8, JPT2, UQCRFS1, CTRC, TMPRSS11F, TTK, GPR22, TAS2R60, HORMAD1, HOXC9, NADK2, P4HB, TUBE1, IBA57, USP40, MSX1,
TPH2, ZNF780A, SP1, RPUSD4, MRGPRX4, BCAS1, LRIG1, TEX36, MAGEA11, IFT70B, OR4N5, STAT4, LRRC34, RPS15A, OTOP3, TRIM28, DIS3, GRB10, CEPT1, MTM1, UBN2, BLOC1S5, ELF2, B3GALT4, IZUMO1,
DDX55, RGS16, SPTSSB, FANCC, WFDC9, LYRM1, KLF7, G6PD, TBC1D16, PIM3, IL7R, SMC1A, MXRA8, CFD, PHLDB2, NRF1, ODF1, PLA2G7, PMP22, ARHGAP12, OR14J1, PRSS42P, LRPPRC, CENPI, MTHFD1,
FAM174A, DNPEP, GJB6, GAB1, CREBL2, PPP1R27, CRYGN, UNC13C, TIE1, NIPAL4, GFAP, HMGCS2, S100A13, MSS51, CYP2C8, ZBTB14, PACS2, C5, MKRN3, DOCK6, C16orf95, ERICH6B, RPN2, FAM221A, HIGD1A,
JUNB, MAP3K4, P2RX6, SELENOP, ENTREP1, TATDN2, MYL9, SLC4A9, ADAMTS1, ITPR2, GSDMD, ID1, ZNF267, IL10RA, SKIDA1, RGR, NRXN1, PARP16, WDR72, ZNF566, MGP, PABPC5, TYMP, TIMM21, SPINT1,
MTBP, CCDC61, CHD1, CAT, RPL19, CFL2, IQSEC1, MIER1, ITGBL1, MED18, PELO, LMTK1, CREBZF, PCNX4, WNT2B, CCND3, CHCHD1, MAGEL2, TTYH2, OR51B6, SNCG, TSPAN2, GSN, FSIP1, HEMK1,
IL1R1, ABAT, EML3, SEMA5B, TBKBP1, TIMP3, B3GNT5, LY86, SERINC5, MMP15, OLIG1, GJC3, CHD7, MYNN, HNRNPH3, GPR149, ARMH1, COPB2, LRAT, GAST, CLK1, GHR, PLA2R1, MAP3K21, HYAL4,
SLC25A17, RPL14, P2RX5, SLC25A39, ATP5PF, OSBPL9, PBXIP1, TMEM45B, PLCB2, DIPK1C, CP, SCN7A, NUP37, UMOD, KBTBD2, SGMS1, CSRP1, STEAP2, ECI1, CES4A, NOTCH3, ELOVL6, COMMD1, UTP14C, TEAD1,
TRIM56, HTR4, WDR31, RMC1, SFPQ, NINL, SUOX, DLK1, RIPPLY2, MBP, COL4A5, STARD9, COLEC10, S100A16, IFTAP, MOGAT1, GABARAP, PARP2, KRTDAP, NIPAL1, SPOPL, ANXA2, PLEKHG3, RASGRP3, GPR37L1,
RCL1, PPFIA1, MPI, RCAN3, DPYSL3, ATP13A5, GJA1, TBX22, H2BC18, GLP1R, ORC3, RINL, PDXK, TSPAN8, RCHY1, ZSWIM2, PCNX3, CD69, SOX10, OR51S1, CYP26B1, MCM8, SLC4A4, GHRH, ADCYAP1R1,
BTBD1, RHBDD3, C6orf136, AAMDC, ABCA2, CCT8L2, SFXN5, NOL7, ATP1A2, NOTCH2, PCDH9, PTRHD1, RPS11, STMND1, PBRM1, CTXN2, EPGN, TVP23A, B3GNT4, ABCC8, ALDOC, GATM, PIAS2, WNT8B, CNOT6,
TNFRSF13C, PCOLCE, GLIS3, TMEM132C, TUBB3, PCBP4, LHX4, CLASP1, RNF13, ZNF688, RFT1, SHD, ZNF467, AMIGO2, CRYGS, HYLS1, TCF12, ANGPT4, SNAPIN, SERPINB1, RRP15, ZNF790, STX18, CCDC42, NACC2,
PAFAH1B3, NDRG2, CD63, VPS35L, MTRR, POLD4, TMEM190, CHRNA3, LAPTM4A, ARHGEF10, TYW1, LAX1, GSX2, APOO, GNA13, ZDHHC12, PADI2, PSMC2, UROS, RC3H1, CD9, GLTP, PREX2, SNX22, SNX19,
PRDX1, BIK, GNG3, ELOF1, PLD1, BICC1, MAPK3, PDE6B, CLIC6, KIDINS220, ZEB1, FBXO41, KCNJ16, ECE2, TICRR, SLC29A4, C8orf74, NDRG1, SORBS3, OSBPL7, NFE2L3, WNT6, TNS3, CHRNA9, TENT4B,
TIFA, MAGED2, CA2, CMTM5, MOG, AK3, VPS51, SEMA4G, NDUFC1, MAGEH1, GAS2, ANO6, ABCA13, SNRNP25, TEKTL1, SH2D6, JUN, ATP11A, MTSS2, F11, AHCYL2, MMP14, CREG1, GLDN, TULP4,
PANK4, APPL2, NDC1, SUV39H2, ORMDL2, VIM, CLU, ENDOD1, VCL, TPCN2, ZNF567, LLGL1, IK, SLC6A12, SURF6, HMGA1, SAT1, DNAH5, CTSC, HNRNPH1, ADGRV1, DNAJB7, ID3, SLC17A6, OPALIN,
MOBP, NFYC, SLC29A1, TACC3, CRYBG1, GTPBP10, RRP1B, MTERF3, DIP2A, CLEC14A, TMBIM1, DENND5A, DNAJC11, PPP6R3, CCP110, KLK6, UACA, SPARC, PLEKHH1, MSN, C1QL2, SEPTIN2, PDLIM2, CCDC34, UBXN7,
ERMP1, SMARCD3, MTRF1L, ZNF354B, RPL3L, BLMH, POU2F1, NEK1, SH3BP1, PAIP2, ST6GALNAC3, QKI, PHGDH, FGFR2, OR3A3, SLC5A2, ZFYVE26, CREB3L1, PHLPP1, C2orf81, PRKRA, CES3, PLGRKT, COX16, SLC23A3,
HECA, USP8, CCDC120, PDE1C, OR9A2, CHFR, AGTR2, STARD13, ALDH1A2, SPEM2, SLC25A34, PRODH2, UBE3D, TFCP2L1, UBALD1, SCRIB, ANKUB1, DLGAP5, VEGFA, GRAMD2B, CRYAB, HOXD10, HIPK4, MAP2K6, COQ7,
SDR39U1, TGFB2, WSCD1, POLR2M, OPLAH, MRPS15, POMC, ARL14EPL, DPY19L2, OASL, TBPL2, FZD6, DEGS1, VWF, GFRAL, ISYNA1, KCND3, PHAX, OMD, GPAT4, DPYSL5, RPL17, ERI2, FANCM, TRMT2B,
SEMA6D, CGNL1, U2SURP, CARNS1, ADAMTS6, CCDC47, ARHGAP5, CRTC3, RGS5
